GO term: 7SK snRNP
Species: Homo sapiens
Database: Gene Ontology annotations
Description: A ribonucleoprotein complex that contains the 7SK snRNA. The 7SK snRNP plays a central role in RNA polymerase II elongation control by regulating the availability of active P-TEFb.
Identifier: GO:0120259
Synonyms: snRNP 7SK
Parent terms: is a small nuclear ribonucleoprotein complex
Aspect: cellular component
Evidence codes: IDA direct assay

Genes annotated directly (4):
- RN7SK (RNA component of 7SK nuclear ribonucleoprotein): part of, IDA PMID:18249148; IDA PMID:18483487; IDA PMID:28431135
- HEXIM1 (HEXIM P-TEFb complex subunit 1): part of, IDA PMID:18249148; IDA PMID:18483487; IDA PMID:28431135
- MEPCE (methylphosphate capping enzyme): part of, IDA PMID:17643375; IDA PMID:28431135
- LARP7 (La ribonucleoprotein 7, transcriptional regulator): part of, IDA PMID:18249148; IDA PMID:18483487; IDA PMID:28431135
